# PMC4460709-1755-8794-8-S2-S5-S1.xlsx-S1 Up Tumor Cell Line-Genes Up Regulated In HCC Tumors Comparing To HCC Cell Lines

Organism: Homo sapiens
Source: Enrichr library Rummagene signatures
Set type: gene sets mined from supplementary tables of open-access papers
Resource: https://rummagene.com/

Labelled up (381):
ABCA13, ABCA9, ABCB11, ABCC9, ABCD2, ABHD12B, ACADL, ACOT12, ACSL6, ACSM1, ADAMTS17, ADGRE2, ADGRE5, ADGRG7, ADH1A, ADH1B, ADH1C, ADH4, AFM, AGBL3, AGXT, AKR1C1, AKR1C2, AKR1C3, AKR1C4,
ALDOB, ALPL, ANGPT2, ANGPTL1, ANGPTL3, ANKRD24, ANKRD45, ANO1, AOC3, APOBR, APOF, ARG1, ARL11, ARMH1, ASCL2, ATP2B2, ATP6V1C2, ATP8B4, BHLHE23, BLK, C1QA, C1QB, C1QC, C1QTNF4, C5AR2,
C8A, C9, CABS1, CAGE1, CAPS2, CASS4, CBLN4, CCDC110, CCDC152, CCDC158, CCDC196, CCDC30, CCDC39, CCDC7, CCL18, CCL19, CCL3, CCL3L1, CCL3L3, CD226, CD52, CD69, CD8B, CD8B2, CDC14B,
CDC14C, CDH5, CDHR5, CFAP161, CFAP43, CHL1, CLEC2D, CLEC3B, CLEC7A, CNTN3, CNTN4, COX6A2, CPN2, CR1, CR1L, CRHBP, CRISP3, CRP, CSPG4, CTCFL, CWH43, CXCL11, CXCL13, CYP2A13, CYP2A6,
CYP2A7, CYP2C18, CYP2C19, CYP2C9, CYP2E1, CYP4F22, CYP4X1, CYP7A1, CYP7B1, DEUP1, DGKB, DMGDH, DPYS, DRC2, DSG1, DTHD1, DYDC1, DYNLT2, DYNLT5, EDNRB, EFCAB6, EMCN, ENPEP, ENPP6, ENTPD1,
EPHA3, ERG, ERICH3, ESM1, F13B, F9, FAM185A, FAM186A, FAM20A, FAM227B, FASN, FCAMR, FETUB, FGF14, FGL2, FLT1, FLT4, FMO3, FN3K, FOLH1, FOLH1B, FOXD2, FRZB, FYB1, G6PC1,
GABRA1, GADD45G, GALP, GAPT, GASK1A, GBP5, GDF10, GIMAP4, GIMAP6, GIMAP7, GIMAP8, GJA4, GJA5, GLYAT, GPR183, GPR82, GPR88, GREB1, GYS2, H2BC13, HAO1, HIC1, HLA-DQA1, HLA-DQA2, HMGCS2,
HP, HPR, HRG, IFNA1, IFNA10, IFNA13, IFNA14, IFNA16, IFNA17, IFNA2, IFNA21, IFNA4, IFNA5, IFNA6, IFNA7, IFNA8, IGF1, IGSF6, IL12B, IL33, IMPG1, INMT, INSYN2A, IRAK3, IRGM,
ITIH1, IYD, JCHAIN, KCNH8, KIAA0825, KLHDC1, KLHL32, KLHL6, KLRC1, KLRC4, KNG1, LCP2, LDHD, LECT2, LILRA1, LILRA2, LILRA3, LILRA4, LILRA5, LILRA6, LILRB1, LILRB2, LILRB5, LMOD3, LRATD1,
LRRC2, LTB4R2, LY75, LY75-CD302, MAB21L3, MAGEB18, MCMDC2, MDN1, MMP21, MMRN1, MMRN2, MNDA, MORC1, MPEG1, MS4A2, MS4A4A, MS4A4E, MS4A7, MSMB, MSR1, MSTN, MTMR7, MYCT1, MYH4, MYO3B,
MYRIP, NAALADL2, NECAB1, NHERF2, NKAPL, NR1I3, NREP, OIT3, OLFM2, OLFM4, OSM, OTC, P2RY13, P2RY14, PCDH8, PCDHGB6, PCDHGB7, PDE6C, PDX1, PGAM2, PKHD1L1, PLA2G7, PLAC9, PLCL1, PLEKHS1,
PLG, POU1F1, POU2F3, PP2D1, PPM1L, PPP1R16B, PRG4, PRTN3, PTGDR, PTPRC, PYHIN1, RAD9B, RANBP3L, RAPGEF4, RASIP1, RBM46, RCSD1, REG3A, REG3G, RERGL, RFPL1, RFPL2, RFPL3, RFPL4A, RFPL4AL1,
RGS1, RGS18, RGS7BP, RNASE6, RNF180, RPE65, RSPH4A, RYR1, SAMD12, SCGB2A1, SCGB2A2, SCN11A, SCN4B, SCN7A, SEC16B, SELE, SERPINC1, SH2D3C, SIGLEC10, SIGLEC11, SIGLEC14, SIGLEC16, SIGLEC5, SLC12A1, SLC1A2,
SLC22A1, SLC25A31, SLC26A4, SLC26A7, SLC28A1, SLC38A4, SLC51A, SLC6A1, SNTN, SORCS3, SOX18, SPI1, SPIC, ST8SIA4, STX19, SYCE1, TASL, TAT, TBX22, TCEAL7, TECRL, TFEC, THEMIS, TIE1, TMEM100,
TMEM119, TMEM132B, TMEM232, TRAT1, TREH, TRPC5, TXLNB, TYROBP, UBE2U, UGT2B10, UGT2B11, UGT2B15, UGT2B17, UGT2B28, UGT2B4, UGT2B7, UNC80, UPP2, UROC1, USH2A, VSIG4, VWF, XYLT1, YJEFN3, ZCWPW2,
ZMAT1, ZNF366, ZNF471, ZNF521, ZNF750, ZNF831

Study: PMC4460709
